Organism: Xenopus laevis
Source: Alliance of Genome Resources disease annotations
Evidence codes: IEA electronic annotation

Associated genes (1):
- lhcgr.S (luteinizing hormone/choriogonadotropin receptor S homeolog): implicated via orthology, IEA based on LHCGR (Hsa)

Disease: Leydig cell hypoplasia
A pseudohermaphroditism that has material basis in homozygous or compound heterozygous mutation in the LHCGR gene on chromosome 2p16.3.
Identifier: DOID:0112259
Synonyms: 46,XY Disorder of Sex Development Due To LH Defects; 46,XY disorder of sex development due to LH resistance or LHB deficiency; 46,XY disorder of sex development due to luteinizing hormone resistance or luteinizing hormone beta subunit deficiency; 46,XY DSD due to LH resistance or LHB deficiency; 46,XY DSD due to luteinizing hormone resistance or luteinizing hormone beta subunit deficiency; Leydig Cell Agenesis
Parent terms: is a autosomal recessive disease; is a pseudohermaphroditism; is a 46, XY Disorders of Sex Development
